# central nervous system formation

Organism: Drosophila melanogaster
Source: Gene Ontology annotations
Aspect: biological process
Evidence codes: IBA biological aspect of ancestor; IEA electronic annotation; IMP mutant phenotype

The process that gives rise to the central nervous system. This process pertains to the initial formation of a structure from unspecified parts. The central nervous system is the core nervous system that serves an integrating and coordinating function. In vertebrates it consists of the brain, spinal cord and spinal nerves. In those invertebrates with a central nervous system it typically consists of a brain, cerebral ganglia and a nerve cord.

Genes annotated directly (6):
- dan (distal antenna): involved in, IMP PMID:15162514; IEA
- danr (distal antenna-related): involved in, IMP PMID:15162514; IEA
- dany (distal antenna-young): involved in, IEA
- Dark (Death-associated APAF1-related killer): involved in, IMP PMID:16533943
- NT1 (Neurotrophin 1): involved in, IMP PMID:19018662; IBA
- spz5 (spatzle 5): involved in, IMP PMID:19018662; IBA

Genes annotated directly: involved in, IBA (4):
spz, spz3, spz4, spz6

Identifier: GO:0021556
Parent terms: is a anatomical structure formation involved in morphogenesis; part of central nervous system morphogenesis
